PMC5381705 F4
Homo sapiens, Enrichr library PFOCR Pathways 2023

Study: PMC5381705
Set type: genes read from a pathway figure of a published paper
Resource: https://pfocr.wikipathways.org/

Genes (17):
BAD, BID, BUB3, CASP10, CASP3, CASP9, CDK2, CDK4, CDK7, DBF4, FADD, FAS, NGF, PCNA, RAD21, SMC3, TRADD
